Gene set: DNA polymerase activity (GO:0034061)
Species: Danio rerio
Database: FishEnrichr library GO Molecular Function 2018
Set type: genes annotated to a Gene Ontology molecular function

Genes (13):
si:dkey-28b4, poll, polk, polh, pole, pold1, polq, primpol, pold2, pole2, polb, poln, polg
